# FBL (fibrillarin rRNA 2'-O-methyltransferase)

Organism: Homo sapiens
Source: ChIP-Atlas target genes
Method: ChIP-seq peaks within 1 kb of the transcription start site, averaged over public experiments; at most 1,000 genes are listed

Genes ranked by mean peak score (7):
MTRNR2L2, MTRNR2L8, ZNF341, PGK1, C12orf57, TAF4, STAT3
